Relations of Homo sapiens FANK1 in MSigDB transcription factor motif sets, through Pathway Commons

FANK1 has its expression controlled by MAZ; NR3C1; SOX9; STAT4.